# hydrogen

Organism: Homo sapiens
Source: Harmonizome dataset GeneRIF Biological Term Annotations
Set type: biological term
Association: gene-biological term associations from literature-supported statements describing functions of genes
Measurement: association by literature curation

Genes (224):
ABCB1, ABCG2, ABL1, ACHE, ADAM9, AGTR1, AHSP, AKR1B1, AKR1B10, AKT1, ALB, ANGPT1, AOC3, APEX1, APOH, APP, ATG4A, ATM, ATP5F1B, ATP5PF, ATP7A, AURKA, BAK1, BAX, BCHE,
BCL2A1, BNIP3, BRCA1, BTK, CA2, CACNA1H, CASP3, CAT, CAV1, CBL, CCR5, CDC42, CDK5, CDKN1A, CERS2, CFL1, CFTR, CHN2, CHRM2, CHRNA7, CPS1, CSF2, CSNK1A1, CSNK2A1, CTLA4,
CTSD, CXCL8, CXCR4, CYBB, CYCS, CYP2A6, CYP2J2, DDAH1, DGKG, DHODH, DMC1, DUOX1, DUOX2, DYNLL1, EGFR, EGR1, ENTPD3, ERCC1, ERCC4, ERO1A, ESR2, EXOC5, F7, FOXO1, FOXO4,
GCK, GLO1, GLP1R, GNAS, GPX7, GSK3B, GSKIP, HAMP, HLA-A, HLA-DMB, HLA-DQA1, HLA-DQB1, HLA-DRB1, HLA-G, HMOX1, HNRNPC, HNRNPK, HTRA1, IAPP, ICAM1, IDE, IGF1, IGF1R, IL18, ISG20,
ITGB2, ITPR1, ITPR2, JUN, JUNB, KCNQ3, LALBA, LCK, LCT, LOX, LPAR2, LYZ, MAP2, MAP2K4, MAPK1, MAPK14, MAPK3, MB, MBL2, MBNL1, MET, MGAT3, MGLL, MPG, MPO,
MSH3, MSRA, MSRB2, MST1, MT3, MYT1L, NAT1, NEIL3, NFE2L2, NFKB1, NHERF2, NOS3, NOX1, NR0B2, NR5A2, OGG1, OGT, PABPC1, PCNA, PDIA2, PDZD2, PECAM1, PGK1, PIN1, PLAT,
PLAU, PLAUR, PML, POLG, POLI, POLK, PPARD, PPP2CA, PRDX1, PRDX2, PRDX3, PRDX4, PRKAB1, PRKCB, PRKCD, PRKCE, PRKG1, PRKN, PRL, PRNP, PROC, PRODH, PRRX2, PTEN, PTN,
PTPN11, RAC1, RARG, RCAN1, RHO, RNF7, S100A6, SERPINE1, SESN2, SETD7, SLC16A1, SLC16A4, SLC23A1, SLC23A2, SLC28A3, SLC44A1, SMPD1, SOD1, SOD2, SOX17, SPP1, SQOR, STAT1, STAT3, TERT,
TGFB1, TGFB1I1, TGFB2, TGFB3, TGFBR2, TLR4, TNF, TOP1, TP53, TPMT, TPO, TRPV1, TSTD1, TTR, TXN, TXNRD1, UBE2D3, UBE4B, UHRF2, VEGFA, WAS, WDR5, WIPF1, ZFP36L2
